GO term: histone H3K14 deacetylase activity, NAD-dependent
Species: Candida albicans SC5314
Database: Gene Ontology annotations
Description: Catalysis of the reaction: histone H3 N6-acetyl-L-lysine (position 14) + NAD+ + H2O = histone H3 L-lysine (position 14) + 2''-O-acetyl-ADP-D-ribose + nicotinamide. This reaction transfers an acetyl group attached to a lysine residue in H3K14 to NAD, producing nicotinamide.
Identifier: GO:0032041
Synonyms: NAD-dependent histone deacetylase activity (H3-K14 specific); NAD-dependent histone H3-K14 deacetylase activity; NAD-dependent histone H3K14 deacetylase activity
Parent terms: is a histone deacetylase activity, NAD-dependent; is a histone H3K deacetylase activity
Aspect: molecular function
Evidence codes: IBA biological aspect of ancestor

Genes annotated directly (2):
- HST1 (histone deacetylase): enables, IBA
- SIR2 (Sir2p): enables, IBA
